Cell type: Intermediate, Stria vascularis
Species: Mus musculus
Database: singleCellBase
Papers: Single Cell and Single Nucleus RNA-Seq Reveal Cellular Heterogeneity and Homeostatic Regulatory Networks in Adult Mouse Stria Vascularis
Tissue: Stria vascularis

Markers, PMID 31920542 (4):
- Met (met proto-oncogene, receptor tyrosine kinase)
- Nrp2 (neuropilin 2)
- Cd44 (CD44 antigen)
- Kcnj13 (potassium inwardly-rectifying channel, subfamily J, member 13)
